Organism: Sus scrofa
Source: Gene Ontology annotations
Aspect: biological process
Evidence codes: IEA electronic annotation; ISS sequence or structural similarity

Genes annotated directly (1):
- TYRO3 (TYRO3 protein tyrosine kinase): involved in, ISS; IEA

Genes annotated directly: involved in, IEA (9):
- TMEM175 (transmembrane protein 175)
- MAP1A (microtubule associated protein 1A)
- DCTN1 (dynactin subunit 1)
- HAAO (3-hydroxyanthranilate 3,4-dioxygenase)
- TAOK1 (TAO kinase 1)
- CHRNA1 (cholinergic receptor nicotinic alpha 1 subunit)
- TSC22D4 (TSC22 domain family member 4)
- CHMP2B (charged multivesicular body protein 2B)
- PRKAA1 (protein kinase AMP-activated catalytic subunit alpha 1)

Further genes annotated to more specific terms (19):
- ATP2B3 (ATPase plasma membrane Ca2+ transporting 3)
- ATP6AP2 (ATPase H+ transporting accessory protein 2)
- ATP6V0A4 (ATPase H+ transporting V0 subunit a4)
- ATP6V0D1 (ATPase H+ transporting V0 subunit d1)
- ATP6V1A (ATPase H+ transporting V1 subunit A)
- ATP6V1B2 (ATPase H+ transporting V1 subunit B2)
- ATP6V1C1 (ATPase H+ transporting V1 subunit C1)
- ATP6V1F (ATPase H+ transporting V1 subunit F)
- ATP6V1G1 (ATPase H+ transporting V1 subunit G1)
- ATP6V1G2 (ATPase H+ transporting V1 subunit G2)
- ATP6V1G3 (ATPase H+ transporting V1 subunit G3)
- ATP6V1H (ATPase H+ transporting V1 subunit H)
- CACNA1A (calcium voltage-gated channel subunit alpha1 A)
- CALB2 (calbindin 2)
- CLCN3 (chloride voltage-gated channel 3)
- CNR1 (cannabinoid receptor 1)
- KCNH1 (potassium voltage-gated channel subfamily H member 1)
- SV2B (synaptic vesicle glycoprotein 2B)
- TSPOAP1 (TSPO associated protein 1)

GO term: neuron cellular homeostasis
The cellular homeostatic process that preserves a neuron in a stable, differentiated functional and structural state.
Identifier: GO:0070050
Synonyms: neuron maintenance
Parent terms: is a cellular homeostasis
Child terms with annotated genes: synaptic vesicle lumen acidification (12); regulation of presynaptic cytosolic calcium ion concentration (7)
